# Kansl3 (KAT8 regulatory NSL complex subunit 3)

Organism: Mus musculus
Source: TFLink, small- and large-scale evidence

Targets (4190):
1700018B08Rik 1700020N01Rik 1700028K03Rik 1700102P08Rik 1810024B03Rik 2010109A12Rik 2310022A10Rik 2310033P09Rik 2310057M21Rik 2510039O18Rik 2610021A01Rik 2700049A03Rik 2810021J22Rik 3110001I22Rik 4930447C04Rik 4930503L19Rik 4930558K02Rik 4933427D14Rik 4933430I17Rik 6430550D23Rik 9530068E07Rik A430033K04Rik A830005F24Rik A930002H24Rik Aaas
Aak1 Aar2 Aars2 Aarsd1 Aasdh Aasdhppt Aatf Abca2 Abca8b Abcb1b Abcb4 Abcb7 Abcb8 Abcc10 Abcd4 Abce1 Abcf1 Abcf3 Abcg2 Abhd10 Abhd12 Abhd13 Abhd16a Abhd17a Abhd17c
Abhd18 Abhd4 Abitram Ablim1 Ablim2 Ablim3 Abo Abraxas2 Abt1 Abtb1 Acad10 Acad12 Acad8 Acad9 Acads Acat2 Acbd3 Acbd5 Acbd6 Accs Ackr4 Aco2 Acot13 Acox1 Acox3
Acp1 Acp2 Acsf3 Acsl1 Acss2 Acss3 Actb Actn3 Actr3b Actr6 Acy3 Acyp1 Adam17 Adam2 Adam5 Adamts6 Adap1 Adar Adat1 Adat3 Adck1 Adck2 Adck5 Adcy9 Adgrv1
Adipor2 Adnp Adprm Adprs Adra1b Adrm1 Adsl Afg2a Afmid Agap3 Agfg1 Aggf1 Agk Ago3 Agpat1 Agpat5 Agps Agtpbp1 Agtrap Ahcyl1 Ahi1 Ahrr Aida Aif1l Aimp1
Aip Airim Ak4 Ak8 Akain1 Akap7 Akap9 Akip1 Akirin2 Akna Akr1a1 Akr1b1 Akr1c19 Akt1s1 Alas1 Aldh6a1 Aldh7a1 Alg1 Alg10 Alg11 Alg12 Alg3 Alg8 Alkbh1 Alkbh3
Alkbh4 Als2 Als2cl Alyref2 Amd1 Amdhd1 Amdhd2 Ammecr1l Amn1 Amz1 Amz2 Anapc10 Anapc13 Anapc16 Anapc2 Anapc4 Anapc5 Angel2 Ankef1 Ankfy1 Ankle2 Ankra2 Ankrd13d Ankrd16 Ankrd17
Ankrd24 Ankrd28 Ankrd29 Ankrd37 Ankrd40 Ankrd42 Ankrd46 Ankrd6 Anks3 Anln Anp32b Antkmt Ap1b1 Ap1g1 Ap1s2 Ap2b1 Ap2m1 Ap2s1 Ap3b1 Ap3d1 Ap3m1 Ap3s1 Ap3s2 Ap4b1 Ap4e1
Ap4m1 Ap5m1 Ap5s1 Ap5z1 Apba2 Apbb1 Apbb2 Apbb3 Apc Apeh Apex1 Aph1b Apip Apmap Apoo Apool Appl2 Aptx Aqr Arb2a Arcn1 Arel1 Arf2 Arf3 Arfgap1
Arfgap2 Arfgef2 Arfgef3 Arfip2 Arglu1 Arhgdia Arhgef1 Arhgef11 Arhgef12 Arhgef15 Arhgef18 Arhgef28 Arhgef7 Arid3b Arid4b Arih1 Ark2n Arl14ep Arl15 Arl16 Arl2bp Arl5b Arl6ip5 Arl6ip6 Arl8b
Armc1 Armc10 Armc2 Armc7 Armc9 Armcx5 Arpc1a Arpc4 Arpc5l Arpin Arpp19 Arv1 Asap1 Asb1 Asb13 Asb15 Asb3 Asb6 Asb7 Ascc1 Ascc2 Ascc3 Ascl4 Ash2l Asl
Asns Asnsd1 Asph Aspscr1 Asxl1 Atad1 Atad5 Atat1 Atf2 Atf5 Atf6 Atf6b Atg101 Atg12 Atg13 Atg14 Atg16l1 Atg2a Atg3 Atg4a Atg4b Atg4c Atg5 Atg7 Atic
Atl1 Atl2 Atn1 Atoh7 Atosa Atox1 Atp10d Atp13a1 Atp13a2 Atp23 Atp2a3 Atp2b4 Atp2c1 Atp5f1a Atp5f1d Atp5f1e Atp5mc2 Atp5mc3 Atp5me Atp5mf Atp5mj Atp5mk Atp5pb Atp5po Atp6v0a1
Atp6v0e Atp6v0e2 Atp6v1b2 Atp6v1c1 Atp6v1d Atp6v1e1 Atp6v1f Atp6v1g2 Atp7b Atp8b1 Atp8b5 Atp9a Atp9b Atpaf1 Atpaf2 Atr Atrip Atxn1l Atxn3 Atxn7 Atxn7l2 Atxn7l3b AU041133 Auh Aup1
Aurka Aurkaip1 Aven Axdnd1 Axin1 AY074887 B3galt6 B3gat3 B3gnt5 B4galt4 B4galt7 B9d1 Babam2 Bag1 Bag5 Bag6 Banp Bap1 Baz2b Bbs1 Bbs10 Bbs12 Bbs4 Bbs5 Bbs7
Bbs9 Bcap29 Bcas1 Bcas2 Bccip Bckdha Bckdhb Bcl10 Bcl2 Bcl2l13 Bcl6 Bcs1l Bdh2 Bdp1 Becn1 Bet1 Bet1l Bfar Bicdl1 Bicdl2 Bid Bin2 Bin3 Birc6 Blmh
Bloc1s2 Bloc1s4 Bloc1s5 Bloc1s6 Bltp1 Bltp3a Blvra Blzf1 Bmal1 Bmp2k Bmp7 Bms1 Bnip1 Bnip2 Bod1 Bod1l Bola2 Bola3 Bop1 Borcs5 Borcs7 Bpgm Bphl Bpnt1 Bpnt2
Braf Brap Brca2 Brcc3 Brd10 Brd9 Brdt Brf2 Brix1 Brk1 Brms1 Brox Brpf1 Brwd1 Brwd3 Bsg Btbd2 Btbd3 Btbd6 Btbd8 Btnl10 Bub3 Bud13 Bud23 Bysl
Bzw1 C1d C1galt1 C1qbp C2cd5 C8g Ca2 Ca7 Caap1 Cab39l Cables2 Cabyr Cacfd1 Cacng2 Cactin Cacybp Cage1 Calb1 Calm1 Calm2 Calm3 Caml Camsap1 Cant1 Cap1
Capn10 Capn15 Capn3 Capn7 Carf Carmil1 Carnmt1 Cars1 Cars2 Casc3 Casp3 Casp7 Castor2 Catspere2 Cbarp Cbx7 Ccar1 Ccar2 Ccdc107 Ccdc122 Ccdc125 Ccdc126 Ccdc134 Ccdc137 Ccdc15
Ccdc152 Ccdc159 Ccdc17 Ccdc174 Ccdc181 Ccdc186 Ccdc191 Ccdc25 Ccdc34 Ccdc38 Ccdc39 Ccdc43 Ccdc50 Ccdc51 Ccdc57 Ccdc59 Ccdc66 Ccdc69 Ccdc71 Ccdc73 Ccdc86 Ccdc88a Ccdc9 Ccdc97 Ccna2
Ccnb2 Ccnc Ccndbp1 Ccnh Ccni Ccnj Ccnk Ccnl2 Ccnq Ccpg1 Ccser2 Cct4 Cct8 Ccz1 Cd109 Cd55 Cdadc1 Cdc123 Cdc16 Cdc23 Cdc26 Cdc37 Cdc40 Cdc42ep3 Cdc45
Cdc50a Cdc6 Cdc73 Cdca2 Cdca5 Cdca8 Cdipt Cdiptos Cdk1 Cdk10 Cdk11b Cdk16 Cdk2ap2 Cdk4 Cdk5rap1 Cdk5rap3 Cdk7 Cdk9 Cdkal1 Cdkl3 Cdkn2d Cdnf Cdx1 Cebpa Cebpz
Cebpzos Cecr2 Celf1 Celf5 Celsr3 Cenpa Cenpb Cenpe Cenph Cenpi Cenpk Cenpl Cenpn Cenpo Cenps Cenpu Cenpw Cep104 Cep112 Cep126 Cep128 Cep131 Cep135 Cep152 Cep162
Cep164 Cep170 Cep19 Cep20 Cep41 Cep57 Cep57l1 Cep63 Cep78 Cep83 Cept1 Cerk Cerkl Cetn3 Cetn4 Cfap119 Cfap126 Cfap20 Cfap20dc Cfap210 Cfap251 Cfap298 Cfap44 Cfap52 Cfap54
Cfap57 Cfap58 Cfap61 Cfap69 Cfap97 Cfdp1 Cflar Champ1 Chchd1 Chchd2 Chchd3 Chchd5 Chchd6 Chfr Chic2 Chid1 Chmp1a Chmp4b Chmp5 Chmp6 Chordc1 Chp1 Chpf2 Chrm3 Chrna7
Chrnb2 Chtf18 Chuk Churc1 Ciao1 Ciao3 Ciapin1 Cibar1 Cilk1 Cip2a Cipc Cirsr Ciz1 Ckap5 Cks1b Clasrp Clcc1 Clcn6 Clec16a Clec4g Clgn Clhc1 Clns1a Clpb Clptm1l
Clybl Cmc1 Cmc2 Cmpk1 Cmss1 Cmtm6 Cmtr1 Cmtr2 CN725425 Cnbp Cndp2 Cnih1 Cnot10 Cnot11 Cnot12 Cnot9 Cnppd1 Cnpy3 Cnst Cntrl Coa4 Coa5 Coa6 Coa8 Cobll1
Cog2 Cog3 Cog5 Cog6 Cog7 Coil Commd1 Commd10 Commd1b Commd2 Commd4 Commd5 Commd6 Commd8 Commd9 Comt Cop1 Copa Copb1 Copb2 Cope Copg1 Copg2 Coprs Cops4
Cops5 Cops6 Cops7b Cops8 Cops9 Copz1 Coq2 Coq3 Coq4 Coq5 Coq6 Coq7 Coq9 Coro1b Cox10 Cox11 Cox15 Cox16 Cox17 Cox18 Cox19 Cox5a Cox5b Cox5b-ps Cox6a1
Cox6b1 Cox7a2 Cox7a2l Cox7c Cox8a Cpd Cpeb3 Cplane1 Cpm Cpped1 Cpsf1 Cpsf3 Cpsf7 Cpt2 Cramp1 Crbn Crcp Crebrf Crebzf Creld2 Crim1 Cript Crmp1 Crnkl1 Cryba1
Cryz Cryzl2 Csgalnact2 Csmd3 Csnk1a1 Csnk1g1 Csnk2a2 Cspp1 Cstf2 Cstf2t Ctbp2 Ctbs Ctdnep1 Ctdspl Cth Ctnnb1 Ctnnbip1 Ctnnbl1 Ctnnd1 Ctns Ctr9 Cttnbp2nl Ctu1 Ctu2 Ctxnd1
Cul2 Cul3 Cul4a Cul5 Cul7 Cutc Cwc25 Cwf19l1 Cwf19l2 Cyb561a3 Cyb561d1 Cyb5r2 Cyb5r4 Cyb5rl Cybc1 Cyc1 Cycs Cyp20a1 Cyp4f13 Cyp4f16 Cyren Cystm1 Czib D17H6S53E D3Ertd751e
D8Ertd738e Dab2 Dab2ip Dact2 Dad1 Daglb Dap Dapk3 Dars2 Dazap2 Dbnl Dbr1 Dcaf10 Dcaf15 Dcaf17 Dcaf8 Dcakd Dcbld2 Dclre1b Dcp1a Dcp1b Dcph1 Dctn2 Dctn3 Dctn5
Dctn6 Dcun1d3 Dcun1d5 Dda1 Ddb1 Ddhd2 Ddi2 Ddost Ddx1 Ddx10 Ddx11 Ddx18 Ddx19a Ddx19b Ddx20 Ddx21 Ddx23 Ddx24 Ddx39a Ddx46 Ddx47 Ddx49 Ddx51 Ddx52 Ddx54
Ddx55 Ddx56 Deaf1 Decr1 Dedd Dennd1b Dennd5a Dennd6a Dennd6b Denr Depdc1a Depdc1b Depdc5 Dera Derl1 Derl2 Des Det1 Dexi Dffb Dgat1 Dgcr6 Dgcr8 Dgkq Dgkz
Dguok Dhdds Dhodh Dhrs1 Dhrs11 Dhrs4 Dhx16 Dhx30 Dhx32 Dhx33 Dhx34 Dhx35 Dhx36 Dhx38 Dhx40 Dhx8 Dhx9 Diablo Diaph1 Dicer1 Dido1 Dimt1 Dip2b Dis3 Dis3l2
Disp1 Disp2 Dll3 Dlst Dlx4 Dmac1 Dmac2 Dmap1 Dmbx1 Dmxl1 Dna2 Dnaaf11 Dnaaf19 Dnaaf4 Dnah1 Dnah7a Dnaja3 Dnajb12 Dnajb6 Dnajb9 Dnajc1 Dnajc10 Dnajc11 Dnajc14 Dnajc15
Dnajc17 Dnajc19 Dnajc2 Dnajc24 Dnajc27 Dnajc3 Dnajc30 Dnajc5 Dnajc7 Dnajc8 Dnajc9 Dnal4 Dnali1 Dnhd1 Dnttip1 Dnttip2 Dohh Dolk Donson Dpcd Dpf2 Dph1 Dph3 Dph5 Dph7
Dpm2 Dpp3 Dpp7 Dpp8 Dpy19l3 Dpy19l4 Dpy30 Dr1 Dram2 Drc1 Drc10 Drc2 Drc3 Drc8 Drg2 Drgx Drosha Dstyk Dtd1 Dtd2 Dtwd1 Dtymk Dus1l Dus2 Dus4l
Dusp11 Dusp12 Dusp14 Dusp18 Dusp19 Dut Dux Dvl2 Dvl3 Dxo Dym Dync2h1 Dync2i1 Dync2li1 Dynll2 Dynlrb2 Dynlt1 Dynlt2b Dzank1 Dzip3 E2f4 E2f6 Eaf2 Eapp Ebag9
Ebna1bp2 Ecd Ece1 Ece2 Echdc1 Eci1 Eci2 Ecsit Ect2l Eda Edc3 Edc4 Edem2 Edem3 Edrf1 Eef1akmt2 Eef1akmt3 Eef1akmt4 Eef1d Eef2 Eefsec Efcab11 Efcab14 Efhc1 Efhd2
Efl1 Eftud2 Egf Egln2 Ei24 Eif1a Eif1b Eif2a Eif2ak1 Eif2ak2 Eif2ak4 Eif2b1 Eif2b2 Eif2b3 Eif2d Eif2s1 Eif2s3x Eif3e Eif3f Eif3g Eif3h Eif3k Eif3l Eif3m Eif4a2
Eif4a3 Eif4e Eif4e2 Eif4ebp2 Eif5b Eif6 Eipr1 Elac1 Elac2 Elavl2 Elf1 Elmod2 Eloa Eloc Elof1 Elp1 Elp2 Elp3 Elp4 Elp5 Emb Emc2 Emc3 Emc4 Emc7
Eme1 Eme2 Emg1 Emilin2 Eml6 Endov Enkur Enox2 Enpp1 Enpp4 Enpp5 Entpd1 Entpd6 Entr1 Ep400 Epb41l4a Epb41l4b Epg5 Epha3 Epm2aip1 Epn1 Epo Eprs1 Eral1 Erbb2
Erc1 Erc2 Ercc1 Ercc2 Ercc4 Ercc6l Ercc8 Erg28 Ergic2 Ergic3 Eri2 Eri3 Erich1 Erlec1 Erlin1 Erlin2 Ermp1 Errfi1 Esf1 Ess2 Esyt3 Etf1 Etfbkmt Etv3 Evc
Evc2 Evi5 Exd1 Exd2 Exo5 Exoc1 Exoc2 Exoc3 Exoc5 Exog Exosc10 Exosc2 Exosc3 Exosc4 Exosc5 Exosc7 Exosc9 Ext1 Extl3 Eya3 Fa2h Faap100 Fadd Faf1 Faf2
Fahd1 Fahd2a Fam114a2 Fam133b Fam135a Fam135b Fam149b Fam151b Fam161b Fam167a Fam168b Fam169a Fam171a1 Fam171a2 Fam174c Fam193a Fam204a Fam216a Fam219b Fam220a Fam221b Fam227b Fam228b Fam229b Fam234b
Fam32a Fam3a Fam3c Fam43a Fam53a Fam8a1 Fam90a1b Fam91a1 Fam98b Fan1 Fancb Fancd2 Fancl Fank1 Far2 Farsa Farsb Fastk Fastkd2 Fastkd5 Fau Fbf1 Fbh1 Fbn1 Fbxl12
Fbxl13 Fbxl18 Fbxl8 Fbxl9 Fbxo21 Fbxo22 Fbxo24 Fbxo30 Fbxo31 Fbxo32 Fbxo33 Fbxo34 Fbxo38 Fbxo45 Fbxo5 Fbxo9 Fbxw2 Fbxw5 Fbxw7 Fbxw8 Fcf1 Fchsd1 Fcor Fcsk Fdx2
Fdxacb1 Fdxr Fen1 Fer1l4 Fgd4 Fgf13 Fgf20 Fgf9 Fgfr1 Fgfr2 Fhip1b Fhl4 Fibp Ficd Fign Fip1l1 Fis1 Fitm2 Fiz1 Fkbp1a Fkbp2 Fkbp7 Fkbp9 Fkbpl Fktn
Flad1 Flot2 Flywch1 Fmn2 Fn3k Fndc10 Fndc11 Fndc3a Fnta Fntb Foxj3 Foxn2 Foxn3 Foxn4 Foxr1 Foxred1 Fpgt Fra10ac1 Fras1 Frg1 Frg2f1 Frs2 Frs3 Fry Fubp3
Fuca2 Fus Fyttd1 Fzd6 G2e3 G6pc3 G6pdx Gaa Gabarapl2 Gadd45g Galc Gale Galns Galnt11 Galnt2 Galnt9 Gan Ganc Gar1 Garre1 Gars1 Gatad2b Gatb Gatc Gatd1
Gba1 Gba2 Gbf1 Gcc1 Gcc2 Gcfc2 Gclm Gcn1 Gdap2 Gdf9 Gdi1 Gdi2 Gemin2 Gemin5 Gemin6 Get1 Get4 Gfm1 Gfm2 Gfra4 Gfus Ggact Ggct Ggcx Ggh
Ggt7 Ghitm Gin1 Ginm1 Gins1 Gins2 Gins3 Gins4 Gk5 Gkap1 Glb1l Glce Gle1 Glmn Glmp Glod4 Glra1 Glrx3 Gm10699 Gm10720 Gm10778 Gm11042 Gm11992 Gm12258 Gm20390
Gm20422 Gm20449 Gm20458 Gm20517 Gm20695 Gm21738 Gm21974 Gm21981 Gm26620 Gm26938 Gm26965 Gm29394 Gm29427 Gm3604 Gm43720 Gm44503 Gm49486 Gm527 Gm5447 Gm5475 Gm9776 Gm9903 Gm9958 Gmds Gmeb2
Gmfb Gmppa Gmppb Gmpr2 Gna12 Gnai2 Gnas Gnb1l Gnb2 Gne Gng12 Gnl2 Gnpda1 Gnpda2 Gnpnat1 Gns Golga1 Golga2 Golga3 Golga4 Golga5 Golim4 Golph3l Gon4l Gorab
Gorasp1 Gorasp2 Gosr1 Got1 Got2 Gpalpp1 Gpam Gpatch1 Gpatch2 Gpatch2l Gpatch3 Gpatch4 Gpatch8 Gpbp1l1 Gpc2 Gphn Gphr Gpkow Gpn1 Gpn2 Gpn3 Gpr107 Gpr155 Gpr180 Gpr19
Gpr63 Gprasp1 Gps2 Gramd4 Grb10 Grcc10 Grhpr Grk2 Grn Grpel2 Grwd1 Gsdme Gspt1 Gspt2 Gstcd Gsto2 Gstp1 Gtf2a1 Gtf2a2 Gtf2b Gtf2f2 Gtf2h1 Gtf2h2 Gtf2h3 Gtf2h4
Gtf2h5 Gtf2ird2 Gtf3a Gtf3c3 Gtf3c5 Gtpbp10 Gtpbp3 Gtse1 Gucd1 Gucy1a2 Guf1 Guk1 H13 H1f1 H1f10 H1f3 H1f4 H2ac18 H2ax H2az2 H2bc3 H2bc9 H3-3a H3c1 H3c2
H4c1 Hacd2 Hagh Haghl Hapln4 Harbi1 Haspin Haus1 Haus2 Haus3 Haus5 Haus6 Hbp1 Hbs1l Hcfc1r1 Hdac10 Hdac4 Hddc2 Hddc3 Hdgfl2 Hdhd2 Hdhd3 Heatr1 Heatr3 Heatr5a
Hebp2 Heca Helq Hemk1 Hemk2 Hepacam2 Herc2 Herpud2 Hes1 Hexa Hexb Hexd Hgh1 Hgs Hhat Hif1an Hikeshi Hinfp Hint2 Hint3 Hip1 Hipk1 Hipk3 Hlf Hltf
Hmbs Hmgb1 Hmgcll1 Hmgcs1 Hmgn1 Hmgxb3 Hmgxb4 Hmox1 Hnrnpc Hnrnpd Homer1 Hormad1 Hormad2 Hoxa4 Hoxd8 Hoxd9 Hpf1 Hps1 Hps3 Hps4 Hps5 Hs1bp3 Hs6st1 Hsd17b12 Hsf1
Hsf2bp Hsf5 Hspa13 Hspa14 Hspa5 Hspb3 Hspbp1 Hspd1 Hspe1 Hsph1 Htatsf1 Htr1a Htra2 Hus1 Hus1b Hycc1 Hycc2 Hydin Iah1 Iars1 Ibtk Ice1 Ice2 Idh1 Idh3b
Idua Ier3ip1 Iffo1 Ifi27 Ifnar2 Ifngr1 Ifrd2 Ift140 Ift172 Ift22 Ift38 Ift46 Ift52 Ift54 Ift56 Ift70a1 Ift70b Ift88 Iftap Igbp1 Igf2r Ighmbp2 Igsf11 Ikbkb Ikbkg
Ikzf2 Ikzf3 Il1r2 Il1rap Il23a Il34 Il4i1 Ilrun Immp1l Immt Impa2 Impact Impdh1 Inhca Ino80b Ino80c Ino80d Inpp5d Inpp5e Insig2 Ints1 Ints12 Ints14 Ints2 Ints4
Ints5 Intu Ipo11 Ipo4 Ipo8 Ipo9 Ipp Ippk Iqcc Iqce Iqcg Iqck Irak1bp1 Irak2 Ireb2 Irgq Isca2 Iscu Isg20l2 Isoc1 Isy1 Itfg1 Itfg2 Itgb1bp1 Itgbl1
Itpa Itprip Ivd Izumo2 Jade1 Jak2 Jam2 Jarid2 Jmjd4 Jmjd6 Josd2 Kansl1l Kansl3 Kat14 Kat5 Kat8 Katna1 Kazald1 Kbtbd12 Kbtbd3 Kbtbd4 Kbtbd6 Kcnb2 Kcnc1 Kcnh1
Kcnh7 Kcnip2 Kcnt1 Kcp Kctd10 Kctd13 Kctd19 Kctd20 Kctd3 Kctd5 Kctd9 Kdf1 Kdm1a Kdm3a Kdm3b Kdm4a Kdm4d Kdm5b Kdm8 Khdc4 Khsrp Kif15 Kif18b Kif22 Kif24
Kif2c Kif3b Kif4 Kif5b Kif5c Kif7 Kif9 Kifap3 Kifbp Kifc5b Kiss1r Kiz Klc1 Klhdc2 Klhdc4 Klhdc8b Klhl12 Klhl15 Klhl18 Klhl2 Klhl20 Klhl25 Klhl26 Klhl32 Klhl7
Klhl9 Knop1 Kpna7 Kptn Krabd3 Krr1 Krt12 Kti12 Kxd1 L3mbtl4 Lacc1 Lag3 Lamp1 Lamtor3 Lamtor5 Laptm4a Large2 Larp4 Larp7 Lars2 Las1l Lcmt1 Lcmt2 Ldah Ldhb
Leng8 Letmd1 Lgals8 Lhpp Lias Lig4 Limch1 Limk2 Lin52 Lins1 Lipt1 Llph Lman1 Lmbr1 Lmf1 Lmf2 Lmo7 Lmtk2 Lnpk Lonp1 Lpgat1 Lrch4 Lrfn3 Lrguk Lrif1
Lrig3 Lrit2 Lrp5 Lrp6 Lrr1 Lrrc14 Lrrc20 Lrrc24 Lrrc36 Lrrc3c Lrrc40 Lrrc46 Lrrc47 Lrrc49 Lrrc51 Lrrc57 Lrrc58 Lrrc59 Lrrc61 Lrrc75a Lrrc9 Lrrfip1 Lrrfip2 Lrriq1 Lrriq3
Lrrtm3 Lrwd1 Lsg1 Lsm10 Lsm11 Lsm14a Lsm3 Lsm5 Lsm6 Lsm7 Lsm8 Lss Ltbp2 Ltn1 LTO1 Ltv1 Luc7l Lyar Lypla2 Lyplal1 Lyrm2 Lyrm4 Lyrm7 Lyrm9 Lyset
Lysmd1 Lysmd3 Lysmd4 Lzic Lztfl1 Lzts3 Mad1l1 Mad2l1bp Mael Maf1 Mafk Mageb16 Magi1 Magoh Magohb Mak16 Malsu1 Man1b1 Man2b2 Man2c1 Manba Manbal Maneal Map2k1 Map2k2
Map2k6 Map3k10 Map3k11 Map3k15 Map3k3 Map3k4 Map3k7 Map4k1 Map4k5 Mapda Mapk14 Mapk1ip1 Mapk1ip1l Mapk3 Mapk8ip3 Mapkap1 Mapkbp1 Marchf2 Marchf6 Marchf7 Marchf8 Marf1 Mars1 Mastl Mbip
Mbtps1 Mbtps2 Mcat Mccc1 Mccc2 Mcee Mcm3ap Mcm7 Mcm8 Mcoln1 Mcrs1 Mcts1 Mdc1 Mdh1b Mdm4 Mdn1 Mdp1 Mecr Med10 Med11 Med13 Med15 Med16 Med17 Med18
Med20 Med24 Med25 Med27 Med28 Med29 Med30 Med4 Med6 Med7 Med8 Med9 Meig1 Meis3 Mepce Metap1 Metap1d Mettl1 Mettl13 Mettl14 Mettl15 Mettl16 Mettl17 Mettl18 Mettl2
Mettl21a Mettl23 Mettl25 Mettl25b Mettl28 Mettl3 Mettl4 Mettl5 Mettl8 Mettl9 Mfap1a Mfap1b Mfap3 Mff Mfn2 Mfsd1 Mfsd11 Mga Mgst3 Mia2 Mia3 Micos10 Micu1 Micu2 Mief1
Mien1 Miga1 Mindy3 Mindy4 Minpp1 Mipep Mis12 Mis18a Mitd1 Mkks Mknk1 Mkrn1 Mkrn2 Mkrn3 Mks1 Mkx Mlec Mlf1 Mlh1 Mlip Mlxip Mlycd Mmab Mmadhc Mmd
Mmgt1 Mmgt2 Mms22l Mmut Mnat1 Mnd1 Moap1 Mob1a Mob1b Mob2 Mocs1 Mogs Mon1b Mon2 Morc3 Morn1 Morn2 Morn5 Mospd2 Mpg Mphosph10 Mplkip Mplkipl1 Mpv17 Mpv17l
Mpz Mrgbp Mrm3 Mrnip Mroh1 Mroh5 Mrpl1 Mrpl10 Mrpl11 Mrpl12 Mrpl13 Mrpl14 Mrpl15 Mrpl16 Mrpl17 Mrpl18 Mrpl19 Mrpl2 Mrpl20 Mrpl21 Mrpl22 Mrpl27 Mrpl28 Mrpl3 Mrpl30
Mrpl33 Mrpl35 Mrpl37 Mrpl38 Mrpl39 Mrpl42 Mrpl43 Mrpl44 Mrpl45 Mrpl46 Mrpl48 Mrpl49 Mrpl51 Mrpl52 Mrpl53 Mrpl55 Mrpl57 Mrpl58 Mrpl9 Mrps10 Mrps11 Mrps12 Mrps14 Mrps15 Mrps16
Mrps17 Mrps18a Mrps18c Mrps2 Mrps21 Mrps22 Mrps23 Mrps24 Mrps25 Mrps26 Mrps27 Mrps30 Mrps31 Mrps33 Mrps34 Mrps35 Mrps5 Mrps9 Mrrf Msh4 Msmo1 Msto1 Mt1 Mtarc2 Mtbp
Mtch1 Mtcp1 Mtdh Mterf1a Mterf1b Mterf3 Mterf4 Mtfmt Mtg1 Mtg2 Mthfd1 Mthfd2l Mthfr Mthfsd Mtif2 Mtif3 Mtln Mtmr10 Mtmr14 Mtmr2 Mtmr4 Mtmr6 Mtmr7 Mtmr9 Mto1
Mtor Mtpn Mtres1 Mtrf1 Mtrf1l Mtus1 Mtx1 Mtx2 Mtx3 Mul1 Mvk Mxd4 Mxi1 Mycbp2 Mydgf Myg1 Myh14 Myl12b Mylk Mynn Myo19 Myo6 Myrf Mysm1 Mzt2
N4bp2l2 Naa15 Naa20 Naa35 Naa40 Naa60 Nabp2 Nae1 Naf1 Napa Napg Nars1 Nat10 Nat2 Nat8f1 Nat9 Naxd Naxe Nbas Nbea Ncam1 Ncapd2 Ncapg Ncapg2 Ncaph2
Ncbp1 Ncbp2 Ncbp2as2 Ncbp3 Nckap5l Nckipsd Ncoa4 Ncstn Ndc1 Ndc80 Nde1 Ndel1 Ndor1 Ndrg3 Ndufa11 Ndufa12 Ndufa5 Ndufa6 Ndufa7 Ndufa9 Ndufaf1 Ndufaf2 Ndufaf4 Ndufaf5 Ndufaf7
Ndufaf8 Ndufb10 Ndufb11b Ndufb2 Ndufb6 Ndufb7 Ndufb8 Ndufb9 Ndufc1 Ndufc2 Ndufs2 Ndufs3 Ndufs4 Ndufs5 Ndufs6 Ndufs7 Ndufv1 Ndufv2 Necab3 Necap1 Necap2 Nedd1 Nedd8 Neil2 Nek1
Nek4 Nek9 Nelfb Nelfcd Nelfe Nemf Net1 Neu3 Neurog1 Nfasc Nfe2l1 Nfkbil1 Nfrkb Nfs1 Nfx1 Nfya Ngly1 Ngrn Nhlrc3 Nhs Nicn1 Nif3l1 Nim1k Nipa2 Nipsnap2
Nipsnap3b Nit1 Nkain1 Nkap Nkapd1 Nkiras2 Nkrf Nkx3-1 Nle1 Nmbr Nme1 Nme5 Nme6 Nme7 Nmnat1 Nmt1 Nnt Noazfp Noc4l Nol10 Nol11 Nol12 Nol6 Nol7 Nol9
Nolc1 Nomo1 Nop16 Nop53 Nop58 Nop9 Nos1ap Nosip Noxo1 Npc2 Nphp1 Nploc4 Nppb Nptx2 Nr1h2 Nr1h3 Nr2c1 Nr4a2 Nrbp1 Nrde2 Nrf1 Nrg1 Nrros Nrxn1 Nsa2
Nsfl1c Nsg2 Nsl1 Nsmaf Nsmce1 Nsmce2 Nsmce3 Nsmce4a Nsrp1 Nsun2 Nsun3 Nsun5 Nsun6 Nt5c Nt5dc1 Nt5dc3 Nt5m Ntm Ntmt1 Nub1 Nubp1 Nubpl Nucb1 Nucks1 Nucleolin
Nudc Nudt1 Nudt17 Nudt19 Nudt2 Nudt22 Nudt5 Nudt6 Nuf2 Nufip1 Nup107 Nup133 Nup153 Nup155 Nup188 Nup214 Nup35 Nup37 Nup42 Nup54 Nup85 Nup88 Nup93 Nxf1 Nxt1
Oard1 Oas1g Oat Oaz1 Obi1 Ocel1 Ociad1 Ocrl Odad1 Odad4 Odf2l Odr4 Ofd1 Ogfod1 Ogfod3 Ogt Ola1 Opa1 Oprk1 Oprl1 Oprm1 Or52n4 Orc1 Orc3 Orc5
Ormdl2 Os9 Osbpl1a Osbpl7 Osbpl8 Osbpl9 Oscp1 Oser1 Osgep Osgepl1 Ost4 Ostc Ostm1 Otop1 Otub1 Otub2 Otud3 Otud6b Otud7b Otulin Ovca2 Oxa1l Oxld1 Oxnad1 Oxr1
Oxsm P4ha1 Pabir1 Pabpc4 Pabpc6 Pacrg Pacrgl Paf1 Pafah1b1 Pafah2 Paics Paip2b Pak1ip1 Palb2 Pam16 Papola Papss1 Paqr3 Pard3 Pard3b Pard6g Parg Park7 Parl Parn
Parp11 Parp2 Parpbp Patj Paxip1 Pbdc1 Pbk Pbp2 Pcbd2 Pcbp2 Pcca Pccb Pcdh9 Pcdhac1 Pcgf3 Pcid2 Pclo Pcm1 Pcmtd2 Pcna Pcnx2 Pcnx3 Pcsk5 Pcsk7 Pdcd10
Pdcd11 Pdcd2 Pdcd2l Pdcd5 Pdcd6ip Pdcl2 Pdhx Pdia5 Pdia6 Pdp1 Pdrg1 Pdss1 Pdzd11 Pdzrn3 Pea15a Peak1 Pef1 Peg12 Pemt Pepd Per3 Pet100 Pet117 Pex1 Pex11a
Pex11b Pex12 Pex13 Pex14 Pex16 Pex19 Pex3 Pex6 Pex7 Pfas Pfdn1 Pfdn2 Pfdn4 Pfdn5 Pfkfb2 Pfkfb4 Pfn3 Pfn4 Pgam5 Pgap2 Pgap3 Pgbd1 Pggt1b Pgrmc2 Pgs1
Phactr2 Phactr4 Phb2 Phf14 Phf20l1 Phf21a Phf24 Phf5a Phf7 Phkb Phkg2 Phlda3 Phldb1 Phospho1 Phospho2 Phrf1 Pi4kb Pick1 Pierce2 Pigb Pigc Pigf Pigh Pigk Pigl
Pigo Pigq Pigt Pigu Pigx Pih1d1 Pih1d2 Pik3c3 Pik3cd Pik3r3 Pik3r4 Pikfyve Pin4 Pinx1 Pip4k2c Pip4p2 Pip5k1a Pip5k1b Pisd Pithd1 Pkd2l2 Pkig Pkn1 Pkn3 Pkp2
Pla2g12a Pla2g15 Pla2g2c Pla2g5 Plaa Plagl2 Plbd2 Plcb1 Pld3 Plekha8 Plekhb2 Plekhg2 Plekhg4 Plekhm1 Plekhm2 Plekhm3 Plin2 Plk3 Plpbp Plpp7 Plrg1 Plscr1 Plxna3 Plxnd1 Pmm1
Pmm2 Pmpca Pmpcb Pmvk Pnkp Pnldc1 Pnpla8 Pnpt1 Poc1b Poc5 Pofut1 Poglut1 Pola2 Polb Pold3 Poldip2 Poldip3 Pole3 Polg Polg2 Poll Poln Polq Polr1b Polr1c
Polr1f Polr1h Polr1has Polr2c Polr2e Polr2f Polr2g Polr2j Polr2k Polr2m Polr3a Polr3b Polr3c Polr3d Polr3f Polr3gl Polr3h Polrmt Pom121 Pom121l2 Pomgnt1 Pomgnt2 Pomp Pomt1 Pop1
Pop4 Porcn Pot1a Pot1b Pou2af3 Pou6f1 Ppa2 Ppan Ppat Pphln1 Ppid Ppie Ppif Ppig Ppih Ppil2 Ppil3 Ppil4 Ppil6 Ppm1a Ppm1f Ppme1 Ppp1r11 Ppp1r12a Ppp1r12b
Ppp1r16a Ppp1r3b Ppp1r9a Ppp2ca Ppp2cb Ppp2r2d Ppp2r3d Ppp2r5e Ppp3r1 Ppp4c Ppp4r2 Ppp4r3b Ppp6r3 Ppt1 Ppwd1 Pramel12 Prdm2 Prdm5 Prdx1 Prelid1 Prickle1 Prickle4 Prim1 Primpol Prkab1
Prkacb Prkag3 Prkar1b Prkci Prkcq Prkg2 Prkn Prkrip1 Prmt9 Prn Prnp Prorsd1 Proser1 Proser2 Prpf18 Prpf19 Prpf3 Prpf31 Prpf39 Prpf4 Prpf40a Prpf4b Prpf6 Prpf8 Prpsap2
Prr14l Prrc2c Prrg1 Prrg2 Prss45 Prss48 Prss50 Prune2 Psen1 Psip1 Psma1 Psma3 Psma4 Psma6 Psma8 Psmb1 Psmb2 Psmb3 Psmb4 Psmb5 Psmb6 Psmb7 Psmc1 Psmc2 Psmc3
Psmc3ip Psmc4 Psmc6 Psmd1 Psmd10 Psmd13 Psmd2 Psmd3 Psmd4 Psmd6 Psmd7 Psmd9 Psmf1 Psmg1 Psmg3 Pstk Pstpip1 Ptcd2 Ptdss2 Ptgr2 Ptp4a1 Ptpa Ptpn1 Ptpn11 Ptpn12
Ptpn20 Ptpn21 Ptpn23 Ptpn3 Ptpn6 Ptpra Ptprd Ptrhd1 Pts Pum1 Purb Pus10 Pwp1 Pwp2 Pxdn Pxk Pxmp4 Pxn Pycr2 Pyroxd1 Qars1 Qng1 Qpctl Qrsl1 Qtrt2
R3hcc1 R3hdm4 Rab11a Rab11fip2 Rab22a Rab23 Rab24 Rab2b Rab30 Rab33b Rab36 Rab3gap1 Rab5c Rab7 Rabep1 Rabepk Rabgap1 Rabggta Rabggtb Rabif Rabl6 Rack1 Rad1 Rad18 Rad21
Rad23a Rad51b Rad51d Rad52 Rad54l Rad54l2 Rad9a Rad9b Raf1 Rai14 Rala Ralgapa1 Ramacl Ranbp2 Ranbp3l Ranbp6 Rangap1 Rap2c Rapgef1 Rapgef2 Rarb Rars1 Rars2 Rasa1 Rasl2-9
Rassf1 Rb1cc1 Rbak Rbbp5 Rbbp8 Rbbp9 Rbck1 Rbfa Rbis Rbks Rbm12b1 Rbm12b2 Rbm17 Rbm18 Rbm19 Rbm25 Rbm26 Rbm27 Rbm34 Rbm41 Rbm42 Rbm43 Rbm48 Rbm6 Rbm8a
Rbms2 Rbmx2 Rbmxl2 Rbsn Rcan3 Rcbtb1 Rcc1l Rccd1 Rce1 Rchy1 Rdh12 Rdh14 Recql4 Recql5 Rell2 Repin1 Rer1 Rere Resf1 Retreg2 Rex1bd Rexo1 Rexo4 Rexo5 Rfc1
Rfc2 Rfc4 Rfesd Rffl Rfk Rflna Rft1 Rgl2 Rgp1 Rgs19 Rgs3 Rgs6 Rgs9bp Rhbdd2 Rhebl1 Rhot1 Ric1 Ric3 Ric8a Ric8b Rictor Rida Ring1 Rint1 Riox1
Rita1 Rlf Rmdn1 Rmdn3 Rmnd1 Rmnd5b Rnaseh1 Rnaseh2a Rnaseh2b Rnaseh2c Rnasek Rnd3 Rnf11 Rnf113a2 Rnf115 Rnf123 Rnf126 Rnf13 Rnf130 Rnf138 Rnf139 Rnf14 Rnf146 Rnf166 Rnf17
Rnf185 Rnf19a Rnf214 Rnf215 Rnf216 Rnf220 Rnf26 Rnf38 Rnf40 Rnf5 Rnf6 Rnf7 Rnf8 Rnft1 Rnft2 Rngtt Rnpc3 Rnps1 Ro60 Robo4 Rock2 Romo1 Rpa1 Rpain Rpap1
Rpap2 Rpf1 Rpgr Rpl10a Rpl11 Rpl18 Rpl19 Rpl22l1 Rpl23 Rpl24 Rpl27 Rpl29 Rpl31 Rpl32 Rpl35a Rpl36 Rpl36a Rpl37 Rpl38 Rpl41 Rpl5 Rpl6 Rpl7 Rpl7l1 Rpl9
Rpn1 Rpp14 Rpp30 Rps12 Rps14 Rps15 Rps15a Rps17 Rps18 Rps19bp1 Rps2 Rps20 Rps23 Rps26 Rps27a Rps27l Rps28 Rps29 Rps3 Rps5 Rps6kb1 Rps6kb2 Rps6kc1 Rps7 Rps9
Rptor Rpusd1 Rpusd2 Rpusd4 Rraga Rragb Rrm1 Rrn3 Rrp15 Rrp1b Rrp36 Rsad1 Rsl1 Rsl1d1 Rsl24d1 Rsph3b Rspo2 Rspry1 Rsrc1 Rtca Rtel1 Rtf2 Rtl8b Rtn4ip1 Rtraf
Rubcn Rufy1 Rufy2 Rusf1 Ruvbl1 Rwdd1 Rwdd2b Rwdd3 Rwdd4a Rxylt1 S100a3 Saal1 Sack1d Sacs Sae1 Sanbr Sap30bp Sar1a Sar1b Saraf Sarm1 Sart1 Sart3 Sass6 Satb2
Sav1 Saxo2 Saysd1 Sbds Sbf1 Sbno2 Sc5d Scamp2 Scamp4 Scamp5 Scap Scfd1 Scfd2 Scg3 Scg5 Scgn Schip1 Sclt1 Scml2 Scnm1 Sco1 Scp2 Scrib Scrn3 Sdad1
Sdc2 Sdf4 Sdhaf2 Sdhaf3 Sdhc Sdhd Sdk1 Sdr42e1 Sec11c Sec13 Sec22b Sec24a Sec24c Sec31a Sec31b Sec61a1 Sec61a2 Sec61g Secisbp2 Sel1l Selenoi Selenok Selenop Selenos Sem1
Sema3d Sema4d Sema6b Senp1 Senp2 Senp3 Senp5 Senp7 Serac1 Serinc1 Serp1 Serpinh1 Serpini1 Setd2 Setd3 Setd6 Setdb2 Sf3a3 Sf3b4 Sf3b6 Sfi1 Sfswap Sft2d1 Sft2d2 Sgcz
Sgf29 Sgk3 Sgo1 Sgo2 Sgpl1 Sgsh Sgta Sgtb Sh3rf3 Sh3yl1 Sharpin Shb Shc1 Shcbp1 Shld1 Shpk Shprh Shroom3 Siae Sike1 Sil1 Sin3b Sir2l1 Siral2 Sirt3
Sirt4 Sirt6 Sirt7 Siva1 Ska3 Skic2 Skic8 Slc10a3 Slc12a4 Slc12a6 Slc15a4 Slc19a2 Slc25a16 Slc25a17 Slc25a19 Slc25a25 Slc25a26 Slc25a28 Slc25a30 Slc25a38 Slc25a46 Slc25a51 Slc25a53 Slc26a11 Slc26a2
Slc29a2 Slc29a3 Slc2a3 Slc30a4 Slc30a5 Slc30a6 Slc30a9 Slc31a2 Slc35a3 Slc35a4 Slc35a5 Slc35b2 Slc35b3 Slc35b4 Slc35c1 Slc35e1 Slc35e2 Slc35e3 Slc35f5 Slc35f6 Slc35h1 Slc36a1 Slc37a3 Slc38a10 Slc38a12
Slc38a6 Slc38a7 Slc38a9 Slc39a13 Slc39a14 Slc39a3 Slc39a6 Slc3a2 Slc47a1 Slc48a1 Slc60a2b Slc60a2c Slc61a1 Slc67a2 Slc6a19 Slc71a2 Slc9a1 Slirp Slu7 Slx1b Slx4 Slx4ip Slx9 Smarcad1 Smarcc1
Smarcd1 Smarcd3 Smc2 Smg7 Smg8 Smg9 Smim10l1 Smim12 Smim30 Smim7 Smim8 Smn1 Smpd2 Smpd3 Smpd4 Smu1 Smyd2 Smyd3 Smyd4 Smyd5 Snai2 Snap23 Snap47 Snapc1 Snapc2
Snapc3 Snapin Snf8 Snhg11 Snip1 Snrk Snrnp200 Snrnp25 Snrnp27 Snrnp40 Snrpa1 Snrpc Snrpd1 Snrpd2 Snrpd3 Snrpg Snu13 Snupn Snx11 Snx12 Snx18 Snx29 Snx32 Snx8 Socs4
Socs7 Sos1 Spa17 Spaca1 Spaca9 Spag16 Spart Spata17 Spata2 Spata33 Spata7 Spcs2 Spdl1 Spdye4b Spef2 Spesp1 Spg11 Spg7 Sphk2 Spic Spice1 Spink10 Spns1 Spout1 Spp1
Sppl2b Spr Spring1 Spryd4 Spta1 Sptb Sptlc1 Sra1 Srbd1 Srd5a1 Srp14 Srp19 Srp68 Srpk2 Srpra Srrd Srrm3 Srsf11 Srsf2 Srsf5 Srsf7 Ssbp1 Ssbp2 Ssh3 Ssmem1
Ssna1 Ssr1 Ssr2 Ssrp1 Ssu72 St13 St3gal3 St6galnac6 Stag3 Stam2 Stard6 Stau2 Steap1 Steap2 Steap4 Stil Stk11ip Stk16 Stk25 Stk31 Stk38l Stk4 Stkld1 Stn1 Stoml1
Stoml2 Ston2 Stpg2 Stradb Stt3a Stt3b Stx12 Stx16 Stx17 Stx18 Stx4a Stx7 Stx8 Stxbp4 Stxbp5l Sub1 Sucla2 Suclg1 Suds3 Sugct Sult6b1 Sumf1 Sumo1 Supt20 Supv3l1
Surf1 Surf2 Surf4 Surf6 Svop Swi5 Swsap1 Sycp2 Syf2 Syn3 Syne2 Synrg Sys1 Szrd1 Szt2 Tab1 Tab2 Taco1 Tada3 Taf1 Taf11 Taf13 Taf1a Taf1b Taf1c
Taf3 Taf4 Taf4b Taf5l Taf6l Taf7 Taf8 Tafa5 Tamm41 Tango6 Tank Taok3 Tap2 Tarbp2 Tars1 Tars2 Tas1r1 Tasor2 Tasp1 Tatdn1 Tatdn3 Tax1bp1 Tbc1d13 Tbc1d14 Tbc1d15
Tbc1d17 Tbc1d19 Tbc1d20 Tbc1d22b Tbc1d32 Tbc1d7 Tbc1d9b Tbce Tbcel Tbck Tbk1 Tbl3 Tbp Tbpl1 Tbrg4 Tcea1 Tcea2 Tceanc2 Tcerg1 Tcf25 Tcf3 Tcf4 Tchp Tcn2 Tcof1
Tcp1 Tctn1 Tctn3 Tdg Tdp2 Tdrd12 Tdrd3 Tdrkh Tecpr1 Tef Tefm Telo2 Tent2 Tepsin Tesmin Tex12 Tex13c2 Tex14 Tex261 Tex9 Tfam Tfb2m Tfip11 Tfpt Tgds
Tgfbr1 Tgfbrap1 Tgm2 Tgs1 Thap1 Thap4 Thap7 Them4 Thoc1 Thoc2 Thoc3 Thoc6 Thsd1 Thtpa Thumpd1 Thumpd2 Thumpd3 Thyn1 Tia1 Tial1 Tigar Tigd5 Timm10 Timm10b Timm17a
Timm21 Timm22 Timm23 Timm44 Timm50 Timm8b Timm9 Timmdc1 Timp4 Tipin Tiprl Tirap Tk2 Tlcd5 Tle2 Tle6 Tm2d1 Tm9sf1 Tm9sf3 Tm9sf4 Tma16 Tma7 Tmbim4 Tmcc2 Tmco1
Tmed10 Tmed2 Tmed3 Tmed4 Tmed7 Tmed9 Tmem101 Tmem106b Tmem117 Tmem123 Tmem126a Tmem126b Tmem127 Tmem128 Tmem132a Tmem138 Tmem147 Tmem14a Tmem161a Tmem167 Tmem167b Tmem168 Tmem169 Tmem179b Tmem183a
Tmem184a Tmem184b Tmem184c Tmem185b Tmem186 Tmem19 Tmem201 Tmem203 Tmem205 Tmem208 Tmem209 Tmem216 Tmem217 Tmem219 Tmem222 Tmem223 Tmem230 Tmem242 Tmem248 Tmem258 Tmem260 Tmem263 Tmem33 Tmem35a Tmem39a
Tmem41a Tmem41b Tmem42 Tmem59 Tmem62 Tmem63b Tmem64 Tmem68 Tmem69 Tmem79 Tmem80 Tmem87a Tmem87b Tmem8b Tmem9b Tmf1 Tmod3 Tmpo Tmprss12 Tnfaip8 Tnfrsf22 Tnfrsf9 Tnip2 Tnks Tnpo1
Tnpo3 Tnrc18 Tnrc6b Tob1 Tollip Tom1l1 Tom1l2 Tomm22 Tomm5 Tomm6 Tomm7 Tomm70a Top2a Top6bl Topbp1 Topors Tor1a Tor1b Tor2a Tor4a Tox4 Tpd52l1 Tpd52l2 Tpp1 Tpp2
Tpr Tprg1l Tprkb Tpst2 Tpx2 Tra2a Trabd Tradd Traf6 Traf7 Traip Trak2 Tram1 Tram1l1 Trap1 Trappc10 Trappc11 Trappc12 Trappc13 Trappc14 Trappc2 Trappc2l Trappc6b Trdmt1 Triap1
Trim11 Trim13 Trim23 Trim26 Trim32 Trim37 Trim41 Trim59 Trim63 Trim68 Trip11 Trip13 Trip4 Trir Trit1 Trmo Trmt1 Trmt10c Trmt11 Trmt13 Trmt44 Trmt5 Trmt6 Trmt61a Trnau1ap
Trnt1 Tro Trp53bp1 Trp53inp2 Trp53rka Trp53rkb Trpm7 Trrap Trub1 Trub2 Tsc1 Tsc22d1 Tsc22d4 Tsen15 Tsen54 Tsfm Tsg101 Tsn Tsnax Tsnaxip1 Tspan12 Tspan2 Tspan33 Tspyl1 Tsr2
Tssk6 Tstd2 Tstd3 Ttc1 Ttc13 Ttc14 Ttc17 Ttc21a Ttc27 Ttc33 Ttc39d Ttc4 Ttc5 Ttc8 Ttf1 Ttf2 Ttk Ttl Ttll11 Ttll4 Ttll5 Ttll7 Ttpal Tubb4b Tubd1
Tube1 Tubgcp3 Tubgcp5 Tubgcp6 Tufm Tulp4 Tusc3 Tut1 Tut7 Tvp23b Twf1 Twnk Txndc17 Txndc9 Txnl1 Txnl4b Txnrd2 Tysnd1 Tyw1 Tyw2 Tyw3 Uba1 Uba2 Uba52 Ubac1
Ubap2l Ubc Ube2b Ube2d2a Ube2f Ube2g2 Ube2i Ube2j2 Ube2l3 Ube2n Ube2v2 Ube2z Ube3b Ube3c Ube3d Ube4a Ube4b Ubiad1 Ubl3 Ubl4a Ubl5 Ubl7 Ublcp1 Ubox5 Ubr1
Ubr3 Ubr4 Ubxn1 Ubxn10 Ubxn2a Ubxn2b Ubxn6 Uchl5 Uck1 Uevld Ufd1 Ufl1 Ufm1 Ufsp2 Uggt1 Uggt2 Uhmk1 Ulk1 Ulk3 Ulk4 Unc119 Unc50 Unc80 Upf3b Uprt
Uqcc1 Uqcc2 Uqcc3 Uqcc4 Uqcc5 Uqcc6 Uqcr10 Uqcr11 Uqcrb Uqcrc1 Uqcrfs1 Uqcrq Urb1 Urb2 Urm1 Uros Usb1 Use1 Usp12 Usp13 Usp14 Usp16 Usp20 Usp22 Usp24
Usp28 Usp30 Usp32 Usp33 Usp34 Usp37 Usp4 Usp42 Usp45 Usp47 Usp53 Usp6nl Uspl1 Utp14b Utp15 Utp20 Utp23 Utp25 Uvssa Uxt Vac14 Vamp1 Vamp3 Vamp4 Vash2
Vcpip1 Vcpkmt Virma Vkorc1 Vma12 Vma21 Vmac Vps11 Vps13b Vps13d Vps18 Vps25 Vps26a Vps28 Vps29 Vps33a Vps35l Vps39 Vps41 Vps45 Vps4a Vps50 Vps51 Vps52 Vps72
Vps8 Vrk1 Vsir Vta1 Vti1b Vwa8 Vwf Wapl Wars1 Wasf1 Washc1 Washc2 Washc3 Washc5 Wbp1l Wdfy1 Wdhd1 Wdr11 Wdr12 Wdr17 Wdr18 Wdr24 Wdr25 Wdr3 Wdr31
Wdr35 Wdr36 Wdr37 Wdr4 Wdr41 Wdr45b Wdr5 Wdr53 Wdr55 Wdr59 Wdr5b Wdr7 Wdr70 Wdr73 Wdr74 Wdr75 Wdr76 Wdr77 Wdr83 Wdr83os Wdr90 Wdr93 Wdsub1 Wfdc3 Whr1
Wipf2 Wiz Wrap73 Wsb2 Wscd1 Wtap Wwp1 Wwp2 Xab2 Xbp1 Xk Xpa Xpnpep3 Xpo4 Xrcc1 Xrcc2 Xrcc4 Xrcc5 Xrn1 Xrra1 Xtbd1 Xxylt1 Yae1d1 Yaf2 Ybx1
Yes1 Yipf1 Yipf2 Yipf3 Yipf5 Yipf6 Yju2 Ylpm1 Yme1l1 Yrdc Ythdf1 Yy1 Yy2 Zbed6 Zbtb17 Zbtb20 Zbtb24 Zbtb26 Zbtb34 Zbtb37 Zbtb39 Zbtb43 Zbtb45 Zbtb48 Zbtb49
Zbtb6 Zbtb7a Zbtb7b Zc3h10 Zc3h11a Zc3h12b Zc3h12c Zc3h13 Zc3h14 Zc3h15 Zc3h18 Zc3h3 Zc3h7a Zc3hc1 Zcchc10 Zcchc17 Zcchc4 Zcchc7 Zcchc8 Zcchc9 Zcrb1 Zcwpw1 Zdhhc13 Zdhhc17 Zdhhc21
Zdhhc23 Zdhhc24 Zdhhc3 Zdhhc4 Zdhhc7 Zeb1 Zer1 Zfand1 Zfand2a Zfand3 Zfand4 Zfp1006 Zfp105 Zfp106 Zfp109 Zfp11 Zfp111 Zfp112 Zfp113 Zfp114 Zfp119b Zfp12 Zfp120 Zfp13 Zfp142
Zfp148 Zfp157 Zfp160 Zfp169 Zfp182 Zfp202 Zfp207 Zfp213 Zfp235 Zfp24 Zfp251 Zfp26 Zfp263 Zfp280d Zfp292 Zfp316 Zfp319 Zfp322a Zfp329 Zfp341 Zfp35 Zfp36 Zfp367 Zfp37 Zfp382
Zfp383 Zfp397 Zfp398 Zfp40 Zfp407 Zfp41 Zfp414 Zfp422 Zfp426 Zfp438 Zfp442 Zfp446 Zfp457 Zfp458 Zfp462 Zfp472 Zfp507 Zfp51 Zfp512 Zfp513 Zfp518a Zfp518b Zfp523 Zfp524 Zfp54
Zfp558 Zfp560 Zfp563 Zfp574 Zfp579 Zfp58 Zfp580 Zfp592 Zfp597 Zfp598 Zfp60 Zfp606 Zfp609 Zfp61 Zfp617 Zfp619 Zfp62 Zfp623 Zfp629 Zfp637 Zfp639 Zfp646 Zfp65 Zfp653 Zfp655
Zfp658 Zfp661 Zfp668 Zfp68 Zfp688 Zfp69 Zfp707 Zfp708 Zfp712 Zfp715 Zfp719 Zfp729a Zfp729b Zfp738 Zfp740 Zfp747 Zfp759 Zfp764 Zfp768 Zfp770 Zfp771 Zfp784 Zfp786 Zfp799 Zfp81
Zfp811 Zfp820 Zfp827 Zfp839 Zfp84 Zfp846 Zfp85 Zfp850 Zfp865 Zfp866 Zfp867 Zfp87 Zfp879 Zfp882 Zfp93 Zfp933 Zfp936 Zfp940 Zfp941 Zfp942 Zfp948 Zfp950 Zfp958 Zfp974 Zfp975
Zfpl1 Zfpm1 Zfx Zfyve1 Zfyve16 Zfyve19 Zfyve26 Zfyve27 Zgrf1 Zhx1 Zkscan1 Zkscan14 Zkscan16 Zkscan2 Zkscan3 Zkscan4 Zkscan5 Zkscan8 Zmat2 Zmat5 Zmpste24 Zmym4 Zmym5 Zmym6 Zng1
Znhit3 Znhit6 Znrd2 Zpbp Zpr1 Zranb1 Zranb2 Zscan12 Zscan21 Zscan22 Zscan26 Zswim5 Zswim8 Zw10 Zzz3
